# cell fate determination

Organism: Homo sapiens
Source: miEAA, miRPathDB GO Biological process mature

microRNAs (8):
hsa-miR-135b-5p, hsa-miR-199b-5p, hsa-miR-200a-3p, hsa-miR-200a-5p, hsa-miR-223-3p, hsa-miR-29b-3p, hsa-miR-34a-5p, hsa-miR-9-5p
